Disease: pseudo-TORCH syndrome 1
Species: Mus musculus
Database: Alliance of Genome Resources disease annotations
Description: A syndrome that is characterized by congenital microcephaly, intracranial calcifications, severe developmental delay, simplified gyration and polymicrogyria that has material basis in homozygous or compound heterozygous mutation in the OCLN gene on chromosome 5q13.2.
Identifier: DOID:0050656
Synonyms: band-like calcification with simplified gyration and polymicrogyria; Baraitser-Brett-Piesowicz syndrome; Baraitser-Reardon syndrome; bilateral band-like calcification with polymicrogyria; BLC-PMG; BLCPMG
Parent terms: is a autosomal recessive disease; is a microcephaly; is a Pseudo-TORCH Syndrome
Evidence codes: IEA electronic annotation

Associated genes (1):
- Ocln (occludin): implicated via orthology, IEA based on OCLN (Hsa)
